BAP1 (Homo sapiens): relations recorded in curated interaction databases (part 1 of 2)

BAP1 interacts with AARS1 (BioGRID) [PMID 35446349]; ABCF1 (BioGRID) [PMID 35446349]; ABI1 (BioGRID) [PMID 35446349]; ACACA (BioGRID) [PMID 35446349]; ACAT2 (BioGRID) [PMID 35446349]; ACBD3 (BioGRID) [PMID 35446349]; ACLY (BioGRID) [PMID 35446349]; ACOT7 (BioGRID) [PMID 35446349]; ACTA2 (BioGRID) [PMID 35446349]; ACTB (BioGRID) [PMID 35446349]; ACTBL2 (BioGRID) [PMID 35446349]; ACTC1 (BioGRID) [PMID 35446349]; ACTL6A (BioGRID) [PMID 35446349]; ACTN1 (BioGRID) [PMID 35446349]; ACTN4 (BioGRID) [PMID 35446349]; ACTR10 (BioGRID) [PMID 35446349]; ACTR1A (BioGRID) [PMID 35446349]; ACTR2 (BioGRID) [PMID 35446349]; ACTR3 (BioGRID) [PMID 35446349]; ADAMTS1 (BioGRID) [PMID 35446349]; ADAR (BioGRID) [PMID 35446349]; ADD1 (BioGRID) [PMID 35446349]; ADD2 (BioGRID) [PMID 35446349]; ADH5 (BioGRID) [PMID 35446349]; ADRM1 (BioGRID) [PMID 35446349].
BAP1 interacts with AFDN (BioGRID) [PMID 35446349]; AFG2A (BioGRID) [PMID 35446349]; AFG2B (BioGRID) [PMID 35446349]; AGFG1 (BioGRID) [PMID 35446349]; AGL (BioGRID) [PMID 35446349]; AHCY (BioGRID) [PMID 35446349]; AHCYL1 (BioGRID) [PMID 34591877]; AHCYL2 (IntAct/BioGRID) [PMID 19615732]; AHNAK (BioGRID) [PMID 35446349]; AHSA1 (BioGRID) [PMID 35446349]; AIF1L (BioGRID) [PMID 35446349]; AIMP1 (BioGRID) [PMID 35446349]; AIMP2 (BioGRID) [PMID 35446349]; AIP (BioGRID) [PMID 35446349]; AK2 (BioGRID) [PMID 35446349]; AKAP12 (BioGRID) [PMID 35446349]; AKAP8 (BioGRID) [PMID 35446349]; AKAP8L (BioGRID) [PMID 35446349]; AKR1A1 (BioGRID) [PMID 35446349]; AKR1B1 (BioGRID) [PMID 35446349]; AKR7A2 (BioGRID) [PMID 35446349]; AKT1 (BioGRID) [PMID 33758188]; ALDH1L1 (BioGRID) [PMID 34591877]; ALDH1L2 (BioGRID) [PMID 34591877]; ALDH7A1 (BioGRID) [PMID 35446349].
BAP1 interacts with ALDH9A1 (BioGRID) [PMID 35446349]; ALDOA (BioGRID) [PMID 35446349]; ALDOC (BioGRID) [PMID 35446349]; ALYREF (BioGRID) [PMID 32509391, 35446349]; AMOT (BioGRID) [PMID 35446349]; AMOTL1 (BioGRID) [PMID 35446349]; ANAPC7 (IntAct/BioGRID) [PMID 19615732, 35446349]; ANK3 (BioGRID) [PMID 35446349]; ANKHD1 (IntAct/BioGRID) [PMID 19615732, 33961781, 34591877, 35446349]; ANKRD17 (IntAct/BioGRID) [PMID 19615732, 19815555, 35446349]; ANP32A (BioGRID) [PMID 35446349]; ANP32B (BioGRID) [PMID 35446349]; ANP32E (BioGRID) [PMID 35446349]; ANXA1 (BioGRID) [PMID 35446349]; ANXA2 (BioGRID) [PMID 35446349]; ANXA5 (BioGRID) [PMID 35446349]; AP1B1 (BioGRID) [PMID 35446349]; AP2A1 (BioGRID) [PMID 35446349]; AP2A2 (BioGRID) [PMID 35446349]; AP2B1 (BioGRID) [PMID 35446349]; AP2M1 (BioGRID) [PMID 35446349]; AP3B1 (BioGRID) [PMID 35446349]; AP3D1 (BioGRID) [PMID 35446349]; APEX1 (BioGRID) [PMID 35446349]; API5 (BioGRID) [PMID 35446349].
BAP1 interacts with APRT (BioGRID) [PMID 35446349]; AR (IntAct/BioGRID) [PMID 33640491]; ARCN1 (BioGRID) [PMID 34591877, 35446349]; ARHGDIA (BioGRID) [PMID 35446349]; ARPC3 (BioGRID) [PMID 35446349]; ARPC5 (BioGRID) [PMID 35446349]; ASCC3 (BioGRID) [PMID 35446349]; ASH2L (BioGRID) [PMID 35446349]; ASNS (BioGRID) [PMID 35446349]; ASXL1 (IntAct/DIP/BioGRID) [PMID 19615732, 19815555, 20436459, 20805357, 21642991, 22897849 and 11 more]; ASXL2 (IntAct/BioGRID) [PMID 19615732, 19815555, 20805357, 26186194, 26416890, 27705803 and 6 more]; ASXL3 (BioGRID) [PMID 26647312, 32669118, 33961781]; ATF1 (BioGRID) [PMID 35446349]; ATIC (BioGRID) [PMID 35446349]; ATP1A1 (BioGRID) [PMID 35446349]; ATP2A2 (BioGRID) [PMID 35446349]; ATP5F1A (BioGRID) [PMID 35446349]; ATP5F1B (BioGRID) [PMID 35446349]; ATP6V1A (BioGRID) [PMID 35446349]; ATXN10 (BioGRID) [PMID 35446349]; ATXN2L (BioGRID) [PMID 35446349]; BAG2 (BioGRID) [PMID 35446349]; BAG3 (BioGRID) [PMID 35446349]; BAG4 (IntAct/BioGRID) [PMID 25640309]; BAG5 (BioGRID) [PMID 35446349].
BAP1 interacts with BAG6 (BioGRID) [PMID 35446349]; BANF1 (BioGRID) [PMID 35446349]; BASP1 (BioGRID) [PMID 35446349]; BAX (BioGRID) [PMID 35446349]; BCAR3 (IntAct/BioGRID) [PMID 25640309]; BLMH (BioGRID) [PMID 35446349]; BRCA1 (IntAct/BioGRID/HPRD) [PMID 9528852]; BTBD8 (IntAct/BioGRID) [PMID 26496610]; BTF3 (BioGRID) [PMID 35446349]; C11orf58 (BioGRID) [PMID 35446349]; C17orf49 (BioGRID) [PMID 35446349]; C1QBP (BioGRID) [PMID 34591877, 35446349]; CACYBP (BioGRID) [PMID 35446349]; CAD (BioGRID) [PMID 34591877, 35446349]; CALD1 (BioGRID) [PMID 35446349]; CALM1 (BioGRID) [PMID 35446349]; CALM2 (BioGRID) [PMID 35446349]; CALM3 (BioGRID) [PMID 35446349]; CALR (BioGRID) [PMID 35446349]; CALU (BioGRID) [PMID 35446349]; CAMK2A (BioGRID) [PMID 33961781]; CAMK2D (IntAct/BioGRID) [PMID 28514442, 33961781, 35446349]; CAMK2G (BioGRID) [PMID 35446349]; CAMSAP3 (BioGRID) [PMID 35446349]; CAND1 (BioGRID) [PMID 35446349].
BAP1 interacts with CAND2 (BioGRID) [PMID 35446349]; CANX (BioGRID) [PMID 35446349]; CAP1 (BioGRID) [PMID 35446349]; CAPRIN1 (BioGRID) [PMID 35446349]; CAPZA1 (BioGRID) [PMID 35446349]; CAPZA2 (BioGRID) [PMID 35446349]; CAPZB (BioGRID) [PMID 35446349]; CASP8 (IntAct/BioGRID) [PMID 25640309]; CAST (BioGRID) [PMID 35446349]; CBLC (IntAct/BioGRID) [PMID 27107012]; CBR1 (BioGRID) [PMID 35446349]; CBX1 (IntAct/BioGRID) [PMID 19615732]; CBX3 (IntAct/BioGRID) [PMID 19615732, 29686263, 32509391, 34591877, 35446349]; CBX5 (IntAct/BioGRID) [PMID 27107012, 34591877]; CCAR2 (BioGRID) [PMID 35446349]; CCDC6 (BioGRID) [PMID 31447003]; CCT2 (BioGRID) [PMID 35446349]; CCT3 (BioGRID) [PMID 35446349]; CCT4 (BioGRID) [PMID 35446349]; CCT5 (BioGRID) [PMID 35446349]; CCT6A (BioGRID) [PMID 35446349]; CCT7 (BioGRID) [PMID 35446349]; CCT8 (BioGRID) [PMID 35446349]; CD2AP (BioGRID) [PMID 35446349]; CDC37 (BioGRID) [PMID 35446349].
BAP1 interacts with CDC42 (BioGRID) [PMID 35446349]; CDC5L (BioGRID) [PMID 35446349]; CDK1 (BioGRID) [PMID 35446349]; CDK12 (BioGRID) [PMID 35446349]; CDKN2A (BioGRID) [PMID 34591877]; CDV3 (BioGRID) [PMID 35446349]; CEP170 (BioGRID) [PMID 35446349]; CEP55 (BioGRID) [PMID 35446349]; CETN2 (BioGRID) [PMID 35446349]; CFL1 (BioGRID) [PMID 35446349]; CFL2 (BioGRID) [PMID 35446349]; CHD4 (BioGRID) [PMID 35446349]; CHEK2 (BioGRID) [PMID 34591877]; CHMP2B (BioGRID) [PMID 35446349]; CIP2A (BioGRID) [PMID 35446349]; CIRBP (BioGRID) [PMID 35446349]; CKAP5 (BioGRID) [PMID 35446349]; CKB (BioGRID) [PMID 35446349]; CLASP2 (BioGRID) [PMID 35446349]; CLIC1 (BioGRID) [PMID 35446349]; CLIC4 (BioGRID) [PMID 35446349]; CLNS1A (BioGRID) [PMID 35446349]; CLTA (BioGRID) [PMID 35446349]; CLTB (BioGRID) [PMID 35446349]; CLTC (BioGRID) [PMID 35446349].
BAP1 interacts with CNBP (BioGRID) [PMID 35446349]; CNN3 (BioGRID) [PMID 35446349]; CNOT1 (BioGRID) [PMID 35446349]; COMMD3 (BioGRID) [PMID 35446349]; COMT (BioGRID) [PMID 35446349]; COPA (BioGRID) [PMID 34591877, 35446349]; COPB1 (BioGRID) [PMID 34591877, 35446349]; COPB2 (BioGRID) [PMID 34591877, 35446349]; COPE (BioGRID) [PMID 32509391, 34591877, 35446349]; COPG1 (BioGRID) [PMID 34591877, 35446349]; COPG2 (BioGRID) [PMID 34591877, 35446349]; COPS2 (BioGRID) [PMID 35446349]; COPS3 (BioGRID) [PMID 35446349]; COPS4 (BioGRID) [PMID 35446349]; COPS6 (BioGRID) [PMID 35446349]; COPS7B (BioGRID) [PMID 35446349]; COPS8 (BioGRID) [PMID 35446349]; COPZ1 (BioGRID) [PMID 34591877, 35446349]; CORO1B (BioGRID) [PMID 35446349]; CORO1C (BioGRID) [PMID 35446349]; CORO2A (BioGRID) [PMID 35446349]; COTL1 (BioGRID) [PMID 35446349]; CPS1 (BioGRID) [PMID 34591877]; CPSF6 (BioGRID) [PMID 35446349]; CPSF7 (BioGRID) [PMID 35446349].
BAP1 interacts with CPT2 (BioGRID) [PMID 35446349]; CPVL (BioGRID) [PMID 35446349]; CSE1L (BioGRID) [PMID 35446349]; CSNK2A1 (BioGRID) [PMID 35446349]; CSNK2A2 (BioGRID) [PMID 35446349]; CSNK2B (BioGRID) [PMID 35446349]; CSRP2 (BioGRID) [PMID 35446349]; CSTF2 (BioGRID) [PMID 35446349]; CTNNB1 (BioGRID) [PMID 30323974]; CTPS1 (BioGRID) [PMID 35446349]; CTSB (BioGRID) [PMID 35446349]; CTSD (BioGRID) [PMID 35446349]; CTTN (BioGRID) [PMID 35446349]; CUL3 (BioGRID) [PMID 35446349]; CUL4B (BioGRID) [PMID 30945288]; CXCR6 (BioGRID) [PMID 35446349]; CYFIP1 (BioGRID) [PMID 35446349]; CYFIP2 (BioGRID) [PMID 35446349]; DAP3 (BioGRID) [PMID 35446349]; DARS1 (BioGRID) [PMID 35446349]; DBI (BioGRID) [PMID 35446349]; DBN1 (BioGRID) [PMID 35446349]; DBNL (BioGRID) [PMID 35446349]; DCAF7 (BioGRID) [PMID 35446349]; DCAF8 (BioGRID) [PMID 35446349].
BAP1 interacts with DCTN1 (BioGRID) [PMID 35446349]; DCTN2 (BioGRID) [PMID 35446349]; DCTN3 (BioGRID) [PMID 35446349]; DCTN4 (BioGRID) [PMID 35446349]; DCTPP1 (BioGRID) [PMID 35446349]; DDA1 (BioGRID) [PMID 37689310]; DDB1 (BioGRID) [PMID 35446349]; DDX1 (BioGRID) [PMID 35446349]; DDX17 (BioGRID) [PMID 35446349]; DDX20 (BioGRID) [PMID 35446349]; DDX39B (BioGRID) [PMID 35446349]; DDX3X (BioGRID) [PMID 35446349]; DDX41 (BioGRID) [PMID 35446349]; DDX42 (BioGRID) [PMID 35446349]; DDX46 (BioGRID) [PMID 35446349]; DDX5 (BioGRID) [PMID 35446349]; DHX15 (BioGRID) [PMID 35446349]; DHX9 (BioGRID) [PMID 35446349]; DIAPH1 (BioGRID) [PMID 35446349]; DIDO1 (BioGRID) [PMID 32509391]; DIMT1 (BioGRID) [PMID 35446349]; DLAT (BioGRID) [PMID 35446349]; DNAAF10 (BioGRID) [PMID 35446349]; DNAJA1 (BioGRID) [PMID 34591877, 35446349]; DNAJA2 (BioGRID) [PMID 34591877, 35446349].
BAP1 interacts with DNAJA3 (BioGRID) [PMID 35446349]; DNAJB1 (BioGRID) [PMID 35446349]; DNAJB11 (BioGRID) [PMID 35446349]; DNAJB3 (BioGRID) [PMID 35446349]; DNAJB4 (BioGRID) [PMID 35446349]; DNAJC7 (BioGRID) [PMID 35446349]; DNAJC9 (BioGRID) [PMID 35446349]; DNM1L (BioGRID) [PMID 35446349]; DNM2 (BioGRID) [PMID 35446349]; DOCK7 (BioGRID) [PMID 35446349]; DPY30 (BioGRID) [PMID 35446349]; DPYSL2 (BioGRID) [PMID 35446349]; DPYSL3 (BioGRID) [PMID 35446349]; DRG1 (BioGRID) [PMID 35446349]; DSP (BioGRID) [PMID 35446349]; DST (BioGRID) [PMID 35446349]; DSTN (BioGRID) [PMID 35446349]; DYNC1H1 (BioGRID) [PMID 35446349]; DYNC1I2 (BioGRID) [PMID 35446349]; DYNC1LI1 (BioGRID) [PMID 35446349]; DYNC1LI2 (BioGRID) [PMID 35446349]; DYNLL1 (BioGRID) [PMID 35446349]; DYNLRB1 (BioGRID) [PMID 35446349]; DYNLT1 (BioGRID) [PMID 35446349]; E2F1 (IntAct/BioGRID) [PMID 33547197, 35140242].
BAP1 interacts with ECHS1 (BioGRID) [PMID 35446349]; ECPAS (BioGRID) [PMID 35446349]; EEA1 (BioGRID) [PMID 35446349]; EEF1A1 (BioGRID) [PMID 35446349]; EEF1A2 (BioGRID) [PMID 35446349]; EEF1B2 (BioGRID) [PMID 35446349]; EEF1D (BioGRID) [PMID 35446349]; EEF1E1 (BioGRID) [PMID 35446349]; EEF1G (BioGRID) [PMID 35446349]; EEF2 (BioGRID) [PMID 34591877, 35446349]; EFHD2 (BioGRID) [PMID 35446349]; EFNA2 (BioGRID) [PMID 20805357]; EFTUD2 (BioGRID) [PMID 34591877, 35446349]; EIF1 (BioGRID) [PMID 35446349]; EIF2A (BioGRID) [PMID 35446349]; EIF2AK2 (BioGRID) [PMID 35446349]; EIF2B3 (BioGRID) [PMID 35446349]; EIF2B4 (BioGRID) [PMID 35446349]; EIF2S1 (BioGRID) [PMID 35446349]; EIF2S2 (BioGRID) [PMID 35446349]; EIF2S3 (BioGRID) [PMID 35446349]; EIF3A (BioGRID) [PMID 35446349]; EIF3B (BioGRID) [PMID 35446349]; EIF3CL (BioGRID) [PMID 35446349]; EIF3D (BioGRID) [PMID 35446349].
BAP1 interacts with EIF3E (BioGRID) [PMID 35446349]; EIF3F (BioGRID) [PMID 35446349]; EIF3G (BioGRID) [PMID 35446349]; EIF3H (BioGRID) [PMID 35446349]; EIF3I (BioGRID) [PMID 35446349]; EIF3J (BioGRID) [PMID 35446349]; EIF3K (BioGRID) [PMID 35446349]; EIF3L (BioGRID) [PMID 35446349]; EIF4A1 (BioGRID) [PMID 35446349]; EIF4A2 (BioGRID) [PMID 35446349]; EIF4B (BioGRID) [PMID 35446349]; EIF4E (BioGRID) [PMID 35446349]; EIF4EBP3 (BioGRID) [PMID 19615732]; EIF4G1 (BioGRID) [PMID 35446349]; EIF4G3 (BioGRID) [PMID 35446349]; EIF4H (BioGRID) [PMID 35446349]; EIF5 (BioGRID) [PMID 35446349]; EIF5A (BioGRID) [PMID 35446349]; EIF5B (BioGRID) [PMID 35446349]; EIF6 (BioGRID) [PMID 35446349]; ELAVL1 (BioGRID) [PMID 35446349]; ELF1 (IntAct/BioGRID) [PMID 35140242]; ELF2 (IntAct/BioGRID) [PMID 20805357, 35140242]; ELF4 (IntAct/BioGRID) [PMID 35140242]; ELK3 (IntAct/BioGRID) [PMID 35140242].
BAP1 interacts with ELOB (BioGRID) [PMID 35446349]; ELOC (BioGRID) [PMID 34591877, 35446349]; EN1 (IntAct/BioGRID) [PMID 35140242]; ENAH (BioGRID) [PMID 35446349]; ENO1 (BioGRID) [PMID 35446349]; ENO2 (BioGRID) [PMID 35446349]; ENSA (BioGRID) [PMID 35446349]; EPB41L2 (BioGRID) [PMID 35446349]; EPPK1 (BioGRID) [PMID 35446349]; EPRS1 (BioGRID) [PMID 35446349]; EPS15 (BioGRID) [PMID 35446349]; ERC1 (BioGRID) [PMID 35446349]; ERP29 (BioGRID) [PMID 35446349]; ESD (BioGRID) [PMID 35446349]; ESF1 (BioGRID) [PMID 35446349]; ESR1 (IntAct/BioGRID) [PMID 25640309]; ETFA (BioGRID) [PMID 35446349]; ETS1 (IntAct/BioGRID) [PMID 35140242]; EWSR1 (BioGRID) [PMID 35446349]; EXO1 (BioGRID) [PMID 32509391]; EXOC7 (BioGRID) [PMID 35446349]; EXOSC10 (BioGRID) [PMID 35446349]; EXOSC2 (BioGRID) [PMID 35446349]; EXOSC3 (BioGRID) [PMID 35446349]; EXOSC8 (BioGRID) [PMID 35446349].
BAP1 interacts with EXOSC9 (BioGRID) [PMID 35446349]; EZR (BioGRID) [PMID 35446349]; FABP5 (BioGRID) [PMID 35446349]; FAF1 (BioGRID) [PMID 35446349]; FAM120A (BioGRID) [PMID 35446349]; FAM98B (BioGRID) [PMID 35446349]; FANCI (BioGRID) [PMID 35446349]; FARSB (BioGRID) [PMID 35446349]; FASN (BioGRID) [PMID 35446349]; FAT1 (BioGRID) [PMID 34591877]; FAU (BioGRID) [PMID 35446349]; FDFT1 (BioGRID) [PMID 34591877]; FEN1 (BioGRID) [PMID 35446349]; FEV (IntAct/BioGRID) [PMID 35140242]; FHL1 (BioGRID) [PMID 35446349]; FHL2 (BioGRID) [PMID 33961781, 34591877]; FIP1L1 (BioGRID) [PMID 35446349]; FKBP10 (BioGRID) [PMID 35446349]; FKBP1A (BioGRID) [PMID 35446349]; FKBP3 (BioGRID) [PMID 35446349]; FKBP4 (BioGRID) [PMID 35446349]; FKBP5 (BioGRID) [PMID 35446349]; FLII (BioGRID) [PMID 35446349]; FLNA (BioGRID) [PMID 35446349]; FLNB (BioGRID) [PMID 35446349].
BAP1 interacts with FLNC (BioGRID) [PMID 35446349]; FNTA (BioGRID) [PMID 35446349]; FNTB (BioGRID) [PMID 35446349]; FOXI2 (BioGRID) [PMID 34591877]; FOXI3 (BioGRID) [PMID 34591877]; FOXK1 (IntAct/BioGRID) [PMID 19615732, 19815555, 20805357, 25451922, 25609649, 27705803 and 4 more]; FOXK2 (IntAct/BioGRID) [PMID 19615732, 19815555, 20805357, 24748658, 25451922, 25609649 and 5 more]; FOXO1 (BioGRID) [PMID 34591877]; FSCN1 (BioGRID) [PMID 35446349]; FTSJ3 (BioGRID) [PMID 35446349]; FUBP1 (BioGRID) [PMID 35446349]; FUS (BioGRID) [PMID 35446349]; FXR1 (BioGRID) [PMID 35446349]; FXR2 (BioGRID) [PMID 35446349]; G3BP1 (BioGRID) [PMID 35446349]; G3BP2 (BioGRID) [PMID 35446349]; G6PD (BioGRID) [PMID 35446349]; GALK1 (BioGRID) [PMID 35446349]; GANAB (BioGRID) [PMID 35446349]; GAPDH (BioGRID) [PMID 35446349]; GARS1 (BioGRID) [PMID 35446349]; GART (BioGRID) [PMID 35446349]; GATA2 (IntAct/BioGRID) [PMID 35140242]; GBF1 (BioGRID) [PMID 35446349]; GCN1 (BioGRID) [PMID 34591877, 35446349].
BAP1 interacts with GDI1 (BioGRID) [PMID 35446349]; GDI2 (BioGRID) [PMID 35446349]; GEMIN2 (BioGRID) [PMID 35446349]; GEMIN4 (BioGRID) [PMID 35446349]; GEMIN5 (BioGRID) [PMID 35446349]; GEMIN8 (BioGRID) [PMID 35446349]; GET3 (BioGRID) [PMID 35446349]; GIPC1 (BioGRID) [PMID 35446349]; GLO1 (BioGRID) [PMID 35446349]; GLRX3 (BioGRID) [PMID 35446349]; GLUD1 (BioGRID) [PMID 35446349]; GLUL (BioGRID) [PMID 35446349]; GMPS (BioGRID) [PMID 35446349]; GNAS (BioGRID) [PMID 34591877, 35446349]; GNB1 (BioGRID) [PMID 35446349]; GNL3 (BioGRID) [PMID 35446349]; GOLGA4 (BioGRID) [PMID 34591877]; GOPC (IntAct/BioGRID) [PMID 28514442, 33961781]; GOT1 (BioGRID) [PMID 35446349]; GPI (BioGRID) [PMID 35446349]; GRN (BioGRID) [PMID 34591877, 35446349]; GSN (BioGRID) [PMID 35446349]; GSPT1 (BioGRID) [PMID 35446349]; GSR (BioGRID) [PMID 35446349]; GSS (BioGRID) [PMID 35446349].
BAP1 interacts with GSTO1 (BioGRID) [PMID 35446349]; GSTP1 (BioGRID) [PMID 35446349]; GTF2I (BioGRID) [PMID 35446349]; GTF3C1 (BioGRID) [PMID 35446349]; GTF3C3 (BioGRID) [PMID 35446349]; GTF3C5 (BioGRID) [PMID 35446349]; GYS1 (BioGRID) [PMID 35446349]; H1-10 (BioGRID) [PMID 35446349]; H1-2 (BioGRID) [PMID 35446349]; H2AC18 (BioGRID) [PMID 24703950]; H2AC19 (BioGRID) [PMID 24703950]; H2AC20 (BioGRID) [PMID 20436459, 25283999, 26739236]; H2AC4 (BioGRID) [PMID 26416890, 30349006, 35446349, 35637285]; H2AC8 (BioGRID) [PMID 26416890, 30349006, 35446349, 35637285]; H2BC10 (BioGRID) [PMID 35446349]; H2BC3 (BioGRID) [PMID 35446349]; H2BC4 (BioGRID) [PMID 35446349]; H2BC6 (BioGRID) [PMID 35446349]; H2BC7 (BioGRID) [PMID 35446349]; H2BC8 (BioGRID) [PMID 35446349]; H3C1 (BioGRID) [PMID 36089195]; H3C10 (BioGRID) [PMID 36089195]; H3C11 (BioGRID) [PMID 36089195]; H3C12 (BioGRID) [PMID 36089195]; H3C2 (BioGRID) [PMID 36089195].
BAP1 interacts with H3C3 (BioGRID) [PMID 36089195]; H3C4 (BioGRID) [PMID 36089195]; H3C6 (BioGRID) [PMID 36089195]; H3C7 (BioGRID) [PMID 36089195]; H3C8 (BioGRID) [PMID 36089195]; H4C1 (BioGRID) [PMID 30804502, 35446349]; H4C11 (BioGRID) [PMID 30804502, 35446349]; H4C12 (BioGRID) [PMID 30804502, 35446349]; H4C13 (BioGRID) [PMID 30804502, 35446349]; H4C14 (BioGRID) [PMID 30804502, 35446349]; H4C15 (BioGRID) [PMID 30804502, 35446349]; H4C16 (BioGRID) [PMID 30804502, 35446349]; H4C2 (BioGRID) [PMID 30804502, 35446349]; H4C3 (BioGRID) [PMID 30804502, 35446349]; H4C4 (BioGRID) [PMID 30804502, 35446349]; H4C5 (BioGRID) [PMID 30804502, 35446349]; H4C6 (BioGRID) [PMID 30804502, 35446349]; H4C8 (BioGRID) [PMID 30804502, 35446349]; H4C9 (BioGRID) [PMID 30804502, 35446349]; HACD3 (IntAct/BioGRID) [PMID 27705803]; HADHA (BioGRID) [PMID 34591877, 35446349]; HAGH (BioGRID) [PMID 35446349]; HARS1 (BioGRID) [PMID 35446349]; HAT1 (IntAct/BioGRID) [PMID 19615732, 19815555, 34591877, 35446349]; HCFC1 (IntAct/BioGRID) [PMID 19188440, 19615732, 19815555, 20805357, 21642991, 22683710 and 10 more].
BAP1 interacts with HCFC2 (IntAct/BioGRID) [PMID 27705803, 33961781, 34591877, 35446349]; HDAC1 (BioGRID) [PMID 34709266, 34815344, 35446349]; HDAC2 (BioGRID) [PMID 35446349]; HDGF (BioGRID) [PMID 35446349]; HDGFL2 (BioGRID) [PMID 35446349]; HDLBP (BioGRID) [PMID 35446349]; HEBP2 (BioGRID) [PMID 35446349]; HEXB (BioGRID) [PMID 35446349]; HIF1A (BioGRID) [PMID 36656861]; HINT1 (BioGRID) [PMID 35446349]; HK1 (BioGRID) [PMID 35446349]; HMGB1 (BioGRID) [PMID 34815344, 35446349]; HMGB2 (BioGRID) [PMID 35446349]; HMGB3 (BioGRID) [PMID 35446349]; HMGCS1 (BioGRID) [PMID 35446349]; HNF1B (IntAct/BioGRID) [PMID 35140242]; HNF4A (IntAct/BioGRID) [PMID 35140242]; HNRNPA1 (BioGRID) [PMID 35446349]; HNRNPA2B1 (BioGRID) [PMID 35446349]; HNRNPA3 (BioGRID) [PMID 35446349]; HNRNPAB (BioGRID) [PMID 35446349]; HNRNPC (BioGRID) [PMID 35446349]; HNRNPD (BioGRID) [PMID 35446349]; HNRNPDL (BioGRID) [PMID 35446349]; HNRNPF (BioGRID) [PMID 35446349].
BAP1 interacts with HNRNPH1 (BioGRID) [PMID 35446349]; HNRNPK (BioGRID) [PMID 35446349]; HNRNPL (BioGRID) [PMID 35446349]; HNRNPM (BioGRID) [PMID 35446349]; HNRNPR (BioGRID) [PMID 35446349]; HNRNPU (BioGRID) [PMID 35446349]; HNRNPUL1 (BioGRID) [PMID 35446349]; HOMER1 (BioGRID) [PMID 35446349]; HOOK1 (BioGRID) [PMID 35446349]; HPRT1 (BioGRID) [PMID 35446349]; HSBP1 (BioGRID) [PMID 35446349]; HSD17B10 (BioGRID) [PMID 35446349]; HSP90AA1 (BioGRID) [PMID 35446349]; HSP90AB1 (BioGRID) [PMID 35446349]; HSP90AB4P (BioGRID) [PMID 35446349]; HSP90B1 (BioGRID) [PMID 35446349]; HSPA1A (BioGRID) [PMID 20805357, 35446349]; HSPA1B (BioGRID) [PMID 20805357, 35446349]; HSPA1L (BioGRID) [PMID 35446349]; HSPA2 (BioGRID) [PMID 19815555, 35446349]; HSPA4 (BioGRID) [PMID 35446349]; HSPA4L (BioGRID) [PMID 35446349]; HSPA5 (BioGRID) [PMID 35446349]; HSPA6 (BioGRID) [PMID 35446349]; HSPA7 (BioGRID) [PMID 20805357, 35446349].
BAP1 interacts with HSPA8 (BioGRID) [PMID 35446349]; HSPA9 (BioGRID) [PMID 20805357, 34591877, 35446349]; HSPD1 (BioGRID) [PMID 35446349]; HSPE1 (BioGRID) [PMID 35446349]; HSPH1 (BioGRID) [PMID 35446349]; HUWE1 (BioGRID) [PMID 34591877, 35446349]; HYOU1 (BioGRID) [PMID 35446349]; IARS1 (BioGRID) [PMID 35446349]; IDH1 (BioGRID) [PMID 35446349]; IDH2 (BioGRID) [PMID 35446349]; IDH3A (BioGRID) [PMID 35446349]; IDI1 (BioGRID) [PMID 35446349]; IGF1R (IntAct/BioGRID) [PMID 25640309]; IGF2BP1 (BioGRID) [PMID 35446349]; IGF2BP2 (BioGRID) [PMID 35446349]; IGF2BP3 (BioGRID) [PMID 35446349]; IKBIP (BioGRID) [PMID 32509391]; ILF2 (BioGRID) [PMID 35446349]; ILF3 (BioGRID) [PMID 35446349]; IMPDH2 (BioGRID) [PMID 35446349]; INA (BioGRID) [PMID 35446349]; INO80 (BioGRID) [PMID 25283999, 31657441]; IPO4 (IntAct/BioGRID) [PMID 19615732, 29686263, 35446349]; IPO5 (IntAct/BioGRID) [PMID 19615732, 29686263, 35446349]; IPO7 (BioGRID) [PMID 35446349].
BAP1 interacts with IPO9 (BioGRID) [PMID 35446349]; IQCB1 (BioGRID) [PMID 35446349]; IQGAP1 (BioGRID) [PMID 35446349]; IQGAP2 (BioGRID) [PMID 35446349]; IQGAP3 (BioGRID) [PMID 35446349]; IRS4 (BioGRID) [PMID 35446349]; ITPR3 (IntAct/BioGRID) [PMID 28614305]; IVNS1ABP (BioGRID) [PMID 35446349]; JPT1 (BioGRID) [PMID 35446349]; JPT2 (BioGRID) [PMID 35446349]; KARS1 (BioGRID) [PMID 35446349]; KAT6A (BioGRID) [PMID 19615732, 19815555, 20805357, 26186194, 26416890, 27705803 and 6 more]; KCTD12 (BioGRID) [PMID 35446349]; KDM1A (BioGRID) [PMID 34709266]; KDM1B (IntAct/BioGRID) [PMID 19615732, 19815555, 20805357, 26496610, 27705803, 33961781]; KDM6A (BioGRID) [PMID 29785026]; KEAP1 (BioGRID) [PMID 35052618]; KHDRBS1 (BioGRID) [PMID 35446349]; KHNYN (BioGRID) [PMID 35446349]; KHSRP (BioGRID) [PMID 35446349]; KIF11 (BioGRID) [PMID 35446349]; KIF5B (BioGRID) [PMID 35446349]; KLC1 (BioGRID) [PMID 35446349]; KLF16 (IntAct/BioGRID) [PMID 35140242]; KLF5 (BioGRID) [PMID 26419610, 35342356].
BAP1 interacts with KLF8 (IntAct/BioGRID) [PMID 35140242]; KLHDC2 (BioGRID) [PMID 34591877]; KMT2C (BioGRID) [PMID 29785026]; KPNA1 (BioGRID) [PMID 35446349]; KPNA2 (BioGRID) [PMID 34591877, 35446349]; KPNA3 (BioGRID) [PMID 35446349]; KPNA4 (BioGRID) [PMID 35446349]; KPNA6 (BioGRID) [PMID 35446349]; KPNB1 (BioGRID) [PMID 32509391, 34591877, 35446349]; KRT1 (BioGRID) [PMID 35446349]; KRT10 (BioGRID) [PMID 35446349]; KRT18 (BioGRID) [PMID 35446349]; KRT2 (BioGRID) [PMID 35446349]; KRT5 (BioGRID) [PMID 35446349]; KRT71 (BioGRID) [PMID 35446349]; KRT8 (BioGRID) [PMID 35446349]; KRT9 (BioGRID) [PMID 35446349]; L3MBTL2 (BioGRID) [PMID 26437366]; LAMTOR1 (BioGRID) [PMID 35446349]; LANCL2 (BioGRID) [PMID 34591877]; LAP3 (BioGRID) [PMID 35446349]; LARP1 (BioGRID) [PMID 35446349]; LARS1 (BioGRID) [PMID 35446349]; LCP1 (BioGRID) [PMID 35446349]; LDHA (BioGRID) [PMID 35446349].
BAP1 interacts with LDHB (BioGRID) [PMID 35446349]; LIG3 (BioGRID) [PMID 35446349]; LIMA1 (BioGRID) [PMID 35446349]; LIMCH1 (BioGRID) [PMID 35446349]; LIN7C (BioGRID) [PMID 35446349]; LINC00598 (BioGRID) [PMID 28339037]; LMAN2 (BioGRID) [PMID 29686263]; LMO7 (BioGRID) [PMID 35446349]; LRPPRC (BioGRID) [PMID 35446349]; LRRC59 (BioGRID) [PMID 35446349]; LRRIQ1 (BioGRID) [PMID 35446349]; LSM14B (BioGRID) [PMID 35446349]; LTA4H (BioGRID) [PMID 35446349]; LUC7L2 (BioGRID) [PMID 35446349]; LUC7L3 (BioGRID) [PMID 35446349]; LUZP1 (BioGRID) [PMID 35446349]; LYAR (BioGRID) [PMID 35446349]; LZTFL1 (BioGRID) [PMID 35446349]; MACF1 (BioGRID) [PMID 35446349]; MAGED1 (BioGRID) [PMID 35446349]; MAGED2 (BioGRID) [PMID 34591877, 35446349]; MAP1B (BioGRID) [PMID 35446349]; MAP1LC3B (BioGRID) [PMID 35446349]; MAP3K1 (BioGRID) [PMID 25260751]; MAP3K7 (BioGRID) [PMID 35446349].
BAP1 interacts with MAP4 (BioGRID) [PMID 32509391, 35446349]; MAP7 (BioGRID) [PMID 35446349]; MAP7D1 (BioGRID) [PMID 35446349]; MAPRE1 (BioGRID) [PMID 35446349]; MAPRE2 (BioGRID) [PMID 35446349]; MARCKS (BioGRID) [PMID 35446349]; MARCKSL1 (BioGRID) [PMID 35446349]; MARS1 (BioGRID) [PMID 35446349]; MAT2A (BioGRID) [PMID 35446349]; MATR3 (BioGRID) [PMID 35446349]; MBD3 (BioGRID) [PMID 35446349]; MBD5 (BioGRID) [PMID 33961781, 36180891]; MBD6 (IntAct/BioGRID) [PMID 27705803, 36180891]; MCM2 (BioGRID) [PMID 35446349]; MCM3 (BioGRID) [PMID 35446349]; MCM4 (BioGRID) [PMID 35446349]; MCM5 (BioGRID) [PMID 35446349]; MCM6 (BioGRID) [PMID 35446349]; MCM7 (BioGRID) [PMID 35446349]; MCRS1 (BioGRID) [PMID 26300492, 32509391]; MCTS1 (BioGRID) [PMID 35446349]; MDH1 (BioGRID) [PMID 35446349]; MDH2 (BioGRID) [PMID 35446349]; MDK (BioGRID) [PMID 35446349]; MDN1 (BioGRID) [PMID 35446349].
BAP1 interacts with ME1 (BioGRID) [PMID 35446349]; MICAL3 (BioGRID) [PMID 35446349]; MID1 (BioGRID) [PMID 35446349]; MIF (BioGRID) [PMID 35446349]; MLLT11 (BioGRID) [PMID 35446349]; MMS19 (BioGRID) [PMID 35446349]; MORC4 (BioGRID) [PMID 35446349]; MOV10 (BioGRID) [PMID 35446349]; MPDZ (BioGRID) [PMID 35446349]; MRE11 (BioGRID) [PMID 35446349]; MRFAP1 (BioGRID) [PMID 35446349]; MRPL12 (BioGRID) [PMID 35446349]; MRPS10 (BioGRID) [PMID 35446349]; MRPS15 (BioGRID) [PMID 35446349]; MRPS16 (BioGRID) [PMID 35446349]; MRPS18B (BioGRID) [PMID 35446349]; MRPS22 (BioGRID) [PMID 35446349]; MRPS23 (BioGRID) [PMID 35446349]; MRPS25 (BioGRID) [PMID 35446349]; MRPS27 (BioGRID) [PMID 35446349]; MRPS28 (BioGRID) [PMID 35446349]; MRPS31 (BioGRID) [PMID 35446349]; MRPS34 (BioGRID) [PMID 35446349]; MRPS35 (BioGRID) [PMID 35446349]; MRPS5 (BioGRID) [PMID 35446349].